Organism: Homo sapiens
Source: miEAA, miRPathDB GO Biological process mature

microRNAs (2):
- hsa-miR-146a-5p
- hsa-miR-181a-5p

microRNA set: negative regulation of viral genome replication
